Organism: Drosophila melanogaster
Source: Alliance of Genome Resources disease annotations
Evidence codes: IEA electronic annotation

Associated genes (1):
- shot (short stop): implicated via orthology, IEA based on DST (Hsa), Dst (Mmu)

Disease: hereditary sensory and autonomic neuropathy type 6
A hereditary sensory and autonomic neuropathy characterized by neonatal hypotonia, respiratory and feeding difficulties, impaired psychomotor development, and autonomic abnormalities that has material basis in homozygous or compound heterozygous in the DST gene on chromosome 6p12.
Identifier: DOID:0070151
Synonyms: hereditary sensory and autonomic neuropathy, type VI; HSAN6; HSAN VI
Parent terms: is a hereditary sensory and autonomic neuropathy; is a autosomal recessive disease
